GO Biological Process Annotations 2015
Organism: Homo sapiens
Source: Harmonizome

PIK3CA (hypomethylation of cpg island; An decrease in the epigenetic methylation of cytosine and adenosine residues in a CpG island in DNA. CpG islands are genomic regions that contain a high frequency of the CG dinucleotide and are often associated with the transcription start site of genes. (Gene Ontology, GO_0044029))
SOX17 (inner cell mass cellular morphogenesis; The morphogenesis of cells in the inner cell mass. (Gene Ontology, GO_0001828))
ENPP1, FGF23, GCM2, SLC34A2, SLC34A3, NHERF1 (cellular trivalent inorganic anion homeostasis; Any process involved in the maintenance of an internal steady state of trivalent inorganic anions at the level of a cell. (Gene Ontology, GO_0072502))
OXT, OXTR, SGK1, TFF2, UCN (regulation of gastric acid secretion; Any process that modulates the rate frequency or extent of gastric secretion. Gastric secretion is the regulated release of gastric acid (hydrochloric acid) by parietal or oxyntic cells during digestion. (Gene Ontology, GO_0060453))
METRNL, PPARGC1A, SGIP1 (positive regulation of energy homeostasis; Any process that activates or increases the frequency, rate or extent of energy homeostasis. (Gene Ontology, GO_2000507))
APP, COBL (collateral sprouting in absence of injury; The process in which outgrowths develop from the axons of intact undamaged neurons. (Gene Ontology, GO_0048669))
HCFC1 (release from viral latency; The process by which a virus switches from latency and begins to replicate. It may be effected by various endogenous and exogenous stimuli, including B-cell lipopolysaccharides, glucocorticoid hormones, halogenated pyrimidines, ionizing radiation, ultraviolet light, various chemicals and super-infecting viruses. (Gene Ontology, GO_0019046))
HRH2 (gastrin-induced gastric acid secretion; The regulated release of gastric acid induced by the interaction of gastrin with its receptor. (Gene Ontology, GO_0001698))
APLP1, BDNF, EGR1, IL1RN, PPARGC1A, RNLS (response to norepinephrine; Any process that results in a change in state or activity of a cell or an organism (in terms of movement, secretion, enzyme production, gene expression, etc.) as a result of a norepinephrine stimulus. Norepinephrine is a catecholamine that has the formula C8H11NO3; it acts as a hormone, and as a neurotransmitter in most of the sympathetic nervous system. (Gene Ontology, GO_0071873))
DAB2IP, LRP8, RELN, VLDLR (reelin-mediated signaling pathway; A series of molecular signals initiated by the binding of reelin (a secreted glycoprotein) to a receptor on the surface of a target cell, and ending with regulation of a downstream cellular process, e.g. transcription. (Gene Ontology, GO_0038026))
ADAM8 (positive regulation of fibronectin-dependent thymocyte migration; Any process that activates or increases the frequency, rate or extent of fibronectin-dependent thymocyte migration. (Gene Ontology, GO_2000415))
NOD2 (detection of muramyl dipeptide; The series of events in which a muramyl dipeptide stimulus is received by a cell and converted into a molecular signal. Muramyl dipeptide is derived from peptidoglycan. (Gene Ontology, GO_0032498))
TFIP11 (spliceosomal complex disassembly; Disassembly of a spliceosomal complex with the ATP-dependent release of the product RNAs, one of which is composed of the joined exons. In cis splicing, the other product is the excised sequence, often a single intron, in a lariat structure. (Gene Ontology, GO_0000390))
C1QTNF3, HCAR2, IL1B, RAB11FIP1, RAB11FIP3, RAB11FIP5 (regulation of adiponectin secretion; Any process that modulates the frequency, rate or extent of the regulated release of adiponectin from a cell. (Gene Ontology, GO_0070163))
FUT8, LMF1 (protein glycosylation in golgi; The addition of a carbohydrate or carbohydrate derivative unit to a protein amino acid in any compartment of the Golgi apparatus. (Gene Ontology, GO_0033578))
CALCRL (cellular response to sucrose stimulus; Any process that results in a change in state or activity of a cell (in terms of movement, secretion, enzyme production, gene expression, etc.) as a result of a sucrose stimulus. (Gene Ontology, GO_0071329))
MTAP, PNP (nicotinamide riboside catabolic process; The chemical reactions and pathways resulting in the breakdown of nicotinamide riboside, the product of the formation of a glycosidic bond between ribose and nicotinamide. (Gene Ontology, GO_0006738))
CDKN2A, HMGA1, HMGA2, LMNA, SIRT1, TP53 (positive regulation of cell aging; Any process that increases the rate, frequency, or extent of cell aging. Cell aging is the progression of the cell from its inception to the end of its lifespan. (Gene Ontology, GO_0090343))
GATA3, HMGA2 (regulation of cellular response to x-ray; Any process that modulates the frequency, rate or extent of cellular response to X-ray. (Gene Ontology, GO_2000683))
GDF7 (regulation of tendon cell differentiation; Any process that modulates the frequency, rate or extent of tendon cell differentiation. (Gene Ontology, GO_2001049))
ACTA1, MYOD1 (skeletal muscle fiber adaptation; Any process in which the skeletal muscle fibers change their phenotypic profiles in response to altered functional demands and a variety of signals. Muscle fibers are formed by the maturation of myotubes. They can be classed as slow, intermediate/fast or fast. (Gene Ontology, GO_0043503))
ALDH4A1, PRODH, PRODH2 (proline catabolic process to glutamate; The chemical reactions and pathways resulting in the breakdown of proline into other compounds, including glutamate. (Gene Ontology, GO_0010133))
SLC22A8, NHERF1 (tripeptide transport; The directed movement of a tripeptide, a compound containing three amino acids linked together by peptide bonds, into, out of or within a cell, or between cells, by means of some agent such as a transporter or pore. (Gene Ontology, GO_0042939))
ACE2, AGT, TACR1 (angiotensin-mediated drinking behavior; The drinking behavior that is mediated by the action of angiotensin in the brain. Angiotensin stimulates the brain centers that control thirst. (Gene Ontology, GO_0003051))
BAD, LRP5, PFKFB2, TKTL1 (glucose catabolic process; The chemical reactions and pathways resulting in the breakdown of glucose, the aldohexose gluco-hexose. (Gene Ontology, GO_0006007))
NEBL (cardiac muscle thin filament assembly; The aggregation, arrangement and bonding together of proteins to form the actin-based thin filaments of myofibrils in cardiac muscle. (Gene Ontology, GO_0071691))
WNT4 (immature t cell proliferation in thymus; The expansion of an immature T cell population by cell division in the thymus. (Gene Ontology, GO_0033080))
ECE1 (substance p catabolic process; The chemical reactions and pathways resulting in the breakdown of the neuropeptide substance P. (Gene Ontology, GO_0010814))
ALB, C9 (hemolysis by symbiont of host erythrocytes; The cytolytic destruction of red blood cells, with the release of intracellular hemoglobin, in the host organism by a symbiont. The host is defined as the larger of the organisms involved in a symbiotic interaction. (Gene Ontology, GO_0019836))
CD109, DCSTAMP, SBNO2, SH3PXD2A (osteoclast fusion; The plasma membrane fusion process that results in fusion of mononuclear osteoclasts to form a multinuclear osteoclast. (Gene Ontology, GO_0072675))
